Gene set: BLINATUMOMAB
Species: Homo sapiens
Database: Harmonizome dataset DGIdb Drug Targets 2026
Link: https://dgidb.org/results?searchType=drug&searchTerms=BLINATUMOMAB
Set type: drug
Association: protein-drug associations by data aggregation and curation
Measurement: association by data aggregation

Genes (8):
CD247 BCR CD19 CD3D CD3G CD3E KMT2A ABL1
